# L-isoleucine biosynthetic process

Organism: Arabidopsis thaliana
Source: Gene Ontology annotations
Aspect: biological process
Evidence codes: IBA biological aspect of ancestor; IEA electronic annotation; IMP mutant phenotype; TAS traceable author statement

The chemical reactions and pathways resulting in the formation of L-isoleucine.

Genes annotated directly (2):
- AT1G14810 (semialdehyde dehydrogenase family protein): involved in, IEA
- OMR1 (L-O-methylthreonine resistant 1): acts upstream of or within, TAS PMID:12228340; IMP PMID:28522547 | involved in, IEA; IBA

Identifier: GO:1901705
Synonyms: L-isoleucine anabolism; L-isoleucine biosynthesis; L-isoleucine formation; L-isoleucine synthesis
Parent terms: is a aspartate family amino acid biosynthetic process; is a branched-chain amino acid biosynthetic process
